ZNF10 (zinc finger protein 10)
Homo sapiens, ChEA3 tissue library, liver

Content: genes co-expressed with the factor in samples of this tissue

Co-expressed genes (300):
NR2C1, SRSF11, CCNT2, ZNF700, CLK4, SLC25A27, ZNF224, CLK1, FAM76B, CENATAC, SCML1, LRRC39, MTERF2, CEP95, RBM6, PNISR, REV1, CCDC39, RGPD6, TRMT13, FYB2, WDR59, THOC1, GSDMB, NBPF8,
DCUN1D4, TNRC6A, PAXBP1, TIA1, DEPDC7, ZRANB2, MFSD8, LARP1B, CREBZF, LIG4, SREK1, PUM2, NPHP3, PHF10, SUPT7L, ZNF44, GOLGA8N, FBXO11, TTC14, RRN3P1, RBBP6, ZNF84, PAN2, ZNF266, ZNF326,
ATL2, MALT1, SS18L1, N4BP2L2, TMX3, EP400P1, VXN, GOLGA6L4, GEN1, RBM25, ZDHHC17, PNN, MON2, IMPA1, PDE8A, SRSF4, USPL1, HERC2P9, RP5-966M1.6, ZMAT1, ZC3H7A, SEC31B, NKTR, LPAL2, PCMTD2,
KPNA1, ABCA9, ABHD18, TDRD6, FNBP4, TAPT1, ABCA5, MST1P2, UBAP1L, GOLGA6L9, GOLGA8J, RBM39, MIA2, YTHDC2, PAH, MARCHF7, DMTF1, MSANTD2, PJVK, ABCA10, GCFC2, ATF7IP2, RP11-311P8.2, ERCC5, RBM26,
RUFY3, LUC7L3, HMGB3P10, AMY2B, SLC13A5, ZNF655, CCDC17, MICU3, CDRT4, SRSF5, CYP4F3, TRPV1, ABCD3, GPHRB, ABCA8, AHSA2P, PPP2R1B, HNRNPDL, GOLGA8B, GTF2IRD2B, PUS10, SEC63, AGAP6, CTD-2623N2.3, PFKFB1,
LUC7L, NUDT13, N4BP2L1, SMAD4, RP11-116B13.1, CRYGS, CEPT1, ZNF334, AP1G1, VPS54, ZNF182, ZCCHC14, TENM1, DCAF8, NADK2, EPM2AIP1, ENOSF1, C9orf72, ELL2, ERMARD, RGPD2, EIF5, MEF2A, RAP2C, GRAMD1C,
PRPF38B, PRKAA1, OSBPL9, ZNF799, PROZ, RP11-231C14.4, MST1L, CH507-9B2.9, ARGLU1, ZNF155, PTP4A1, FASTKD1, AKR1C6P, HDAC6, OTUD4, RRN3, SLC6A16, GOLGA1, IKZF5, BDH2, TRA2A, GYS2, CPSF7, MAPK8, GCLC,
PRPF39, GCKR, ZNF493, PPTC7, C4BPB, KRIT1, ORMDL1, SEC61A2, AVIL, RBM5, ZNF577, TUBE1, HNRNPH3, FANCL, RNF146, GOLGA8S, ZCCHC8, YTHDC1, PHF8, MTND4P20, ZNF548, UBXN4, SENP6, RBL2, IKZF4,
CEP120, CCDC150, ECHDC2, PPP4R3A, HOOK1, ZKSCAN1, ZNF788P, ABCG5, ZNF177, ADHFE1, CHRD, ZNF248, SF3B1, RP11-288H12.3, WDR33, NHLRC3, ATG2B, SLC19A2, CEP43, PPM1B, ZNF24, BIRC2, ECM2, SLC17A1, COBLL1,
FGA, ZNF75D, CCNL2, ZNF441, DOCK5, CCDC82, NXF5, BRAF, WDR27, IBTK, ADAT2, SMC5, TRIM66, TENT2, RP11-419C5.2, CMTR2, ZNF274, SATB1, AFG3L1P, GRB14, MAGOH2P, GPRASP1, AC069282.6, ARK2C, TTLL2,
RAPH1, MST1, HNRNPH1, BCO2, SLC7A2, GPBP1L1, ENPEP, ZNF181, ZBTB10, KLKB1, ZNF780B, SPATA13, SLC17A2, TDRD15, PKN2, PRSS53, C8B, MTND5P1, ST3GAL6, NECAP1, TIGD7, MASP1, CHD1, SLC23A2, IFNAR1,
MSTN, MTMR10, AFM, GTF2IP20, CYP3A5, ORC2, MTARC2, PAIP1P1, ZNF833P, STX16, CDK5RAP3, RP11-110I1.5, NPIPB9, F9, F11, SLC22A3, ITCH, RP11-456P18.2, ZNF789, SEPSECS, SPG7, SLC17A9, PCF11, C3P1, CYP4V2
